Organism: Rattus norvegicus
Source: Rat Genome Database disease ontology annotations
Evidence codes: IAGP association of genotype and phenotype; IDA direct assay; IEP expression pattern; IMP mutant phenotype; ISO sequence orthology; ISS sequence or structural similarity

Genes annotated directly (182):
- Abcb11: IDA PMID:12702498; IEP PMID:29087027; ISO from CTD PMID:11179459; 1 more | susceptibility, ISO PMID:27593105 | treatment, IEP PMID:27090119
- Abcb1b: IEP PMID:11680581
- Abcb4: IEP PMID:11680581; ISO from ClinVar PMID:25741868; ISO PMID:26324191; 1 more
- Abcc2: IAGP PMID:12702498; IEP PMID:15057744; IEP PMID:16037978; 2 more | disease progression, ISO PMID:15057744 | treatment, IEP PMID:27090119
- Abcc3: IEP PMID:18096675; IEP PMID:23486593; ISO from CTD PMID:22461449
- Abcc4: IEP PMID:15030973 | treatment, IEP PMID:30223280
- Abcg5: IEP PMID:16764892
- Abcg8: IEP PMID:16764892
- Ace (angiotensin I converting enzyme): IEP PMID:30458228
- Adamts13: IEP PMID:19652891
- Adh5: IEP PMID:19806079
- Agt: ISO from CTD PMID:27989131
- Alas2: ISO from ClinVar
- Alb: ISO PMID:6431134
- Aldh1b1: ISO from CTD PMID:27989131
- Aldh1l1: treatment, IEP PMID:30223280
- Aldh8a1: ISO from CTD PMID:27989131
- Apoc3: IEP PMID:17201892
- Apoe: ISO PMID:19055369
- Arg1: IEP PMID:15916970
- Asl: ISO from ClinVar PMID:11747432
- Atp8b1: ISO from ClinVar PMID:25741868
- Bcat1: ISO from CTD PMID:27989131
- Bex4: ISO from CTD PMID:27989131
- Blvra: ISO from CTD PMID:18706437
- Bmal1: IEP PMID:21757639
- Btg3: ISO from CTD PMID:27989131
- Cadps2: ISO from CTD PMID:26881866
- Cat: IDA PMID:21339256; ISO from CTD PMID:27989131
- Ccl7: ISO from CTD PMID:21224055
- Cd14: IEP PMID:22511970
- Cd44: IEP PMID:16804311
- Cftr: IEP PMID:15605366
- Clock: IEP PMID:21757639
- Cnr1: ISO from CTD PMID:26884397
- Cnr2: ISO from CTD PMID:26884397
- Col1a1: IEP PMID:22824087; ISO PMID:22094456 | treatment, IDA PMID:21274875
- Col6a1: ISO from ClinVar PMID:25741868
- Cp (ceruloplasmin): ISO PMID:29523470
- Cxcl10: ISO PMID:30507970
- Cxcl2: ISO from CTD PMID:21224055
- Cyp1a2: ISO from CTD PMID:27565560
- Cyp27a1: ISO from CTD PMID:15795599
- Cyp2b3: ISO from CTD PMID:22461449
- Cyp3a2: disease progression, IEP PMID:29204052
- Cyp3a23-3a1: disease progression, IEP PMID:29204052
- Cyp7a1: ISO from CTD PMID:22461449 | treatment, IEP PMID:29655695
- Cyp7b1: ISO from CTD PMID:9802883
- Cyp8b1: ISO from CTD PMID:22461449
- Dgat2: ISO from CTD PMID:27989131
- Dguok: ISO from ClinVar PMID:25741868
- Dnah9: ISO from ClinVar PMID:25741868
- Dnajb9: ISO from CTD PMID:26881866
- Dnajc12: ISO from CTD PMID:26881866
- Egr1: ISO from CTD PMID:21224055
- Ehhadh: ISO from ClinVar PMID:25741868
- Eng: IEP PMID:21146604
- Ep300: ISO from ClinVar PMID:25741868
- Ercc6: ISO from ClinVar PMID:18628313
- Erlec1: ISO from CTD PMID:26881866
- F2rl3: ISO from CTD PMID:20974703
- Fga (fibrinogen alpha chain): ISO from CTD PMID:20974703
- G6pd: IEP PMID:18802767
- Ghr: ISO PMID:15604202
- Gstm1: treatment, IDA PMID:25932098
- Gstp1: treatment, IEP PMID:23960717
- Gtpbp2: ISO from CTD PMID:27989131
- Hacl1: ISO from CTD PMID:26881866
- Hao2: ISO from CTD PMID:27989131
- Hfe: ISO from ClinVar PMID:25741868
- Hjv (hemojuvelin BMP co-receptor): ISO from CTD PMID:27989131
- Hoga1: ISO from CTD PMID:27989131
- Hp: IEP PMID:12940443
- Hsd3b7: ISO from CTD PMID:25526675
- Icam1: ISO from CTD PMID:21224055
- Id1: IEP PMID:16628634
- Id4: ISO from CTD PMID:27989131
- Igf1: IEP PMID:18607346; ISO from CTD PMID:12826230
- Il1a: IEP PMID:19535096
- Il2: treatment, ISO PMID:29698570
- Il4: IEP PMID:20031157
- Il6: ISO from CTD PMID:22461449
- Invs: ISO PMID:10421642
- Jag1: ISO from ClinVar PMID:11139247
- Kank1: ISO from CTD PMID:27989131
- Kif1a: ISO from ClinVar PMID:25741868
- Kmt2b: ISO PMID:21330447
- Lamp2: IMP PMID:28124283
- Lamp2<em1>: IMP PMID:28124283
- Ly96: ISO from CTD PMID:27989131
- Maob (monoamine oxidase B): IEP PMID:18802767
- Mapk13 (mitogen activated protein kinase 13): ISO from CTD PMID:20626112
- Mapk14: ISO from CTD PMID:20626112
- Mboat1: ISO from CTD PMID:27989131
- Mc2r: ISO from ClinVar PMID:25741868
- Mir130b: ISO from CTD PMID:22363424
- Mir143: ISO from CTD PMID:30125006
- Mir185: ISO from CTD PMID:22363424
- Mir190a: ISO from CTD PMID:22363424
- Mir27b: ISO from CTD PMID:22363424
- Mir337: ISO from CTD PMID:22363424
- Mir361: ISO from CTD PMID:22363424
- Mir377: ISO from CTD PMID:22363424
- Mir411: ISO from CTD PMID:22363424
- Mir875: ISO from CTD PMID:22363424
- Mir99a: ISO from CTD PMID:22363424
- Mirlet7b: ISO from CTD PMID:22363424
- Mirlet7i: ISO from CTD PMID:22363424
- Mmp2: treatment, IEP PMID:21274875
- Mpv17: ISO from ClinVar PMID:25741868
- Nfe2l2: ISO from CTD PMID:20977460
- Nfxl1: ISO from CTD PMID:26881866
- Niban1: ISO from CTD PMID:27989131
- Nos2: ISO from CTD PMID:12612912
- Nos3: IEP PMID:11352814
- Notch1 (notch receptor 1): ISO from ClinVar PMID:16025100
- Notch2: ISO from ClinVar PMID:25741868
- Npl: ISO from CTD PMID:27989131
- Nqo1: ISO from CTD PMID:22461449 | treatment, IEP PMID:28337145
- Nr1d1: ISO PMID:24497272
- Nr1h2: ISO from CTD PMID:17256725
- Nr1h3: ISO from CTD PMID:17256725
- Nr1h4: IEP PMID:30077711; ISO from CTD PMID:22461449 | severity, ISO PMID:12949728 | treatment, IEP PMID:27090119; IEP PMID:29235094; IEP PMID:30061734; 1 more
- Nr1i2: disease progression, IEP PMID:29204052
- Nr1i3: disease progression, IEP PMID:29204052
- Nsd2: ISO from ClinVar PMID:23823660
- Ogt: ISO from ClinVar PMID:25741868
- Opa1: ISO from ClinVar PMID:25741868
- Otc: IEP PMID:15916970
- Pan2: ISO from CTD PMID:26881866
- Pdgfb: IEP PMID:10424289
- Pdyn: ISO from CTD PMID:16919318
- Pgcka1: ISO from CTD PMID:27989131
- Pomc: ISO from CTD PMID:3421781
- Pon1: ISO from CTD PMID:27989131
- Prkaa1 (protein kinase AMP-activated catalytic subunit alpha 1): treatment, IEP PMID:27090119
- Pten: ISO from ClinVar PMID:25741868
- Pygm: IDA PMID:11804660
- Rdx: ISO from CTD PMID:17681005
- Reep5: ISO from CTD PMID:26881866
- Rela: ISO from CTD PMID:20626112
- Rflnb: ISO from CTD PMID:27989131
- Sc5d: ISO from ClinVar PMID:25741868
- Serpina1: ISO from CTD PMID:4117022
- Serpina5: ISO from CTD PMID:27989131
- Serpine1: ISO from CTD PMID:21224055
- Slc10a1: ISO from ClinVar PMID:24867799 | treatment, IEP PMID:27090119; IEP PMID:29655695
- Slc10a7: ISO from CTD PMID:26881866
- Slc16a2 (solute carrier family 16 member 2): ISO from CTD PMID:27989131
- Slc23a1: ISO from CTD PMID:18706437
- Slc23a2: ISO from CTD PMID:18706437
- Slc30a10: ISO from CTD PMID:27989131
- Slc51a: ISO from CTD PMID:16423920
- Slc51b: ISO from CTD PMID:16423920
- Slco1a4: ISO from CTD PMID:22461449 | treatment, IEP PMID:27090119
- Slco1b2 (solute carrier organic anion transporter family member 1B2): IEP PMID:17916651
- Smc1a: ISO from ClinVar PMID:25741868
- Snai1: ISO from CTD PMID:21224055
- Sorl1: ISO from CTD PMID:26881866
- Sort1: ISO from CTD PMID:28453831
- Sox5: ISO from ClinVar
- Spint1: ISO PMID:21898507
- Spint2: ISO PMID:21898507
- Srp72: ISO from CTD PMID:26881866
- Sult2b1: ISO from CTD PMID:27052460
- Timp1: IEP PMID:8707259
- Tjp1: IEP PMID:18197414
- Tlr2: ISO from CTD PMID:27989131
- Tmed7: ISO from CTD PMID:26881866
- Tmem117: ISO from CTD PMID:26881866
- Tnf: ISO from CTD PMID:20626112
- Uba5: ISO from CTD PMID:26881866
- Ugt1a1: treatment, ISO PMID:29867509
- Usp53: ISO from ClinVar PMID:25741868
- Utp4: ISO PMID:12417987
- Vcam1: ISO from CTD PMID:21224055
- Vil1: ISO from CTD PMID:27989131
- Vipas39: ISO from ClinVar PMID:20190753
- Vps33b: ISO PMID:15052268
- Wipi1: ISO from CTD PMID:27989131
- Wt1: ISO from ClinVar PMID:25741868
- Xdh: IEP PMID:10898233

Further genes annotated to more specific terms (181):
Abca1, Abcd3, Abcg2, Ace2, Acox2, Acta2, Add2, Adipoq, Adm, Ahi1, Akr1d1, Amacr, Ank1, Ap1s1, Aqp4, Bcs1l, Ca1, Ca2, Cad, Cc2d2a, Ccl2, Ccl5, Ccn2, Cd3d, Cd68,
Cd80, Cdh5, Cdkn1a, Cenpb, Cfh, Clec16a, Col3a1, Cpeb1, Cpeb4, Crh, Ctla4, Cxcl9, Cxcr5, Cygb, Cyp2e1, Dag1, Dennd1b, Dhodh, Dlk1, Dnase1, Entpd1, Entpd2, Epb42, Fas, Fbn1,
Fos, Foxp3, Galt, Gch1, Ggt1, Gjb1, Gjb2, Gli2, Gpi, Gpt, Gys2, Hamp, Hdac3, Hhip, Hif1a, Hmbs, Hmgb1, Hmgcs2, Hmox1, Hnf1a, Ifng, Igfbp1, Il10, Il10ra, Il12a,
Il12b, Il12rb1, Il12rb2, Il17f, Il18, Il1b, Il7r, Irf5, Jak2, Jun, Keap1, Kif12, Klf1, Krt18, Krt7, Lbp, Lbr, Lep, Lepr, Lgals1, Lox, Loxl2, Lsr, Ltc4s, Maf,
Mafg, Map3k14, Map3k7, Mapk1, Mapk3, Mapk8, Mapk9, Mas1, Med12, Met, Mir145, Mir155, Mir21, Mir223, Mir27a, Mmel1, Mmp13, Mmp3, Mmp9, Mpo, Msn, Muc2, Myd88, Myo5b, Nfkb1,
Nr0b2, Nr3c1, Nsa2, Nup62, Ofd1, Oprm1, Pcna, Pde5a, Pdgfrb, Ppargc1a, Pskh1, Ptn, Ren, Rhoa, Rnf213, Rock2, Rpgrip1l, Rps6kb1, RT1-Ba, Sell, Sema7a, Setd7, Shh, Slc22a1, Slc22a2,
Slc4a1, Slc4a2, Slc7a7, Slco1a1, Slco1c1, Sod2, Sox17, Spib, Spp1, Spta1, Sptb, Stat4, Szt2, Tbx1, Tgfb1, Timp2, Tjp2, Tlr4, Tlr9, Tmem67, Tnfrsf1a, Tyk2, Ubd, Ucp2, Umps,
Unc45a, Vdr, Vegfa, Vps50, Zc3h12a, Zfyve19

Disease: cholestasis
A bile duct disease that is characterized by where bile cannot flow from the liver to the duodenum.
Identifier: DOID:13580
Synonyms: bile duct obstruction; bile duct obstructions; bile occlusion; Biliary Stases; biliary stasis; cholestases
Parent terms: is a bile duct disease
Child terms with annotated genes: congenital bile acid synthesis defect (6); ARC syndrome (3); GRACILE syndrome (1); COACH syndrome (5); obstructive jaundice (29); biliary atresia (20); extrahepatic cholestasis (51); intrahepatic cholestasis (144); Aagenaes syndrome (1); NEURODEVELOPMENTAL DISORDER WITH MICROCEPHALY, SEIZURES, AND NEONATAL CHOLESTASIS (1); Hardikar Syndrome (1); Osteootohepatoenteric Syndrome (1)
